Organism: Candida albicans SC5314
Source: Gene Ontology annotations
Aspect: molecular function
Evidence codes: IBA biological aspect of ancestor

Genes annotated directly (2):
- SCT1: enables, IBA
- SCT2: enables, IBA

GO term: glycerol-3-phosphate O-acyltransferase activity
Catalysis of the reaction: an acyl-CoA + sn-glycerol 3-phosphate = a 1-acyl-sn-glycero-3-phosphate + CoA.
Identifier: GO:0004366
Parent terms: is a acyltransferase activity, transferring groups other than amino-acyl groups
